Glutathione S-transferase omega-1 (GSTO-1)
Therapeutic Target Database, preclinical target

Gene: GSTO1
Synonyms: SPG-R; S-(Phenacyl)glutathione reductase; Monomethylarsonic acid reductase; MMA(V) reductase; Glutathione-dependent dehydroascorbate reductase; Glutathione S-transferase omega 1-1; GSTTLP28; GSTO-1; GSTO 1-1
EC number: EC 2.5.1.18
Function: Exhibits glutathione-dependent thiol transferase and dehydroascorbate reductase activities. Has S-(phenacyl)glutathione reductase activity. Has also glutathione S-transferase activity. Participates in the biotransformation of inorganic arsenic and reduces monomethylarsonic acid (MMA) and dimethylarsonic acid.

Drugs by highest clinical status
Preclinical: Piperlongumine
